Set: PI3K/AKT Signaling in Cancer
Species: Homo sapiens
Database: Harmonizome dataset Reactome Pathways 2024
Link: https://reactome.org/PathwayBrowser/#/R-HSA-2219528
Set type: pathway
Association: protein-pathway associations from curated pathways
Measurement: association by literature curation

Genes (110):
AKT1, AKT1S1, AKT2, AKT3, AREG, BAD, BDNF, BTC, CASP9, CD19, CD28, CD80, CD86, CDKN1A, CDKN1B, CHUK, CREB1, EGF, EGFR, EPGN, ERBB2, ERBB3, ERBB4, EREG, ESR1,
ESR2, FGF1, FGF10, FGF16, FGF17, FGF18, FGF19, FGF2, FGF20, FGF22, FGF23, FGF3, FGF4, FGF5, FGF6, FGF7, FGF8, FGF9, FGFR1, FGFR2, FGFR3, FGFR4, FLT3, FLT3LG, FOXO1,
FOXO3, FOXO4, FOXO6, FRS2, FYN, GAB1, GAB2, GRB2, GSK3A, GSK3B, HBEGF, HGF, ICOS, IRS1, IRS2, KIT, KITLG, KL, KLB, LCK, MAPKAP1, MDM2, MET, MLST8, MTOR,
NR4A1, NRG1, NRG2, NRG3, NRG4, NTF3, NTF4, NTRK2, NTRK3, PDGFA, PDGFB, PDGFRA, PDGFRB, PDPK1, PIK3AP1, PIK3CA, PIK3CB, PIK3CD, PIK3R1, PIK3R2, PIK3R3, PRR5, PTEN, PTPN11, RAC1,
RAC2, RHOG, RICTOR, RPS6KB2, SRC, STRN, TGFA, TRAT1, TSC2, VAV1
